Organism: Homo sapiens
Source: Harmonizome dataset GO Molecular Function Annotations
Set type: molecular function
Association: gene-molecular function associations from curated gene annotations
Measurement: association by literature curation

Genes (46):
AIFM2, MT-ND3, NDUFS6, NDUFS3, MT-ND1, NDUFA12, NDUFS1, NDUFA1, NDUFC2, NDUFS7, NDUFAF2, NDUFS8, NDUFA2, NDUFA3, NDUFB8, NDUFS2, NDUFB9, NDUFS5, NDUFA7, MT-ND6, MT-ND2, NDUFC2-KCTD14, NDUFAB1, NDUFV3, NDUFV1,
NDUFV2, NDUFC1, COXFA4, NDUFB2, NDUFB6, MT-ND5, MT-ND4L, NDUFA13, NDUFA5, NDUFB3, NDUFS4, NDUFB5, NDUFA6, NDUFB1, NDUFB4, MT-ND4, NDUFB10, NDUFA8, NDUFA9, NDUFA10, NDUFB7

Gene list: nadh dehydrogenase (ubiquinone) activity
Catalysis of the reaction: NADH + H+ + ubiquinone = NAD+ + ubiquinol. (Gene Ontology, GO_0008137)
Link: http://amigo.geneontology.org/amigo/term/GO:0008137
